dermatofibrosarcoma protuberans
Caenorhabditis elegans, Alliance of Genome Resources disease annotations

A fibrosarcoma that is located in the dermis laryer of the skin and that begins as a hard nodule and grows slowly.

Identifier: DOID:3507
Synonyms: Bednar's tumor; Bednar tumor; Darier Ferrand Tumor; Darier Hoffmann Tumor; dermatofibrosarcoma; Dermatofibrosarcoma Protuberans, Giant Cell
Parent terms: is a fibrosarcoma
Evidence codes: IEA electronic annotation

Associated genes (1):
- pvf-1 (Platelet-derived growth factor (PDGF) family profile domain-containing protein): implicated via orthology, IEA based on PDGFB (Hsa)
